NUTM2A-AS1
Homo sapiens, Enrichr library lncHUB lncRNA Co-Expression

Set type: genes whose expression correlates most with the named gene across public RNA-seq samples
Resource: https://amp.pharm.mssm.edu/lnchub/

Genes (100):
HELB, RBM15, ZNF451, RPAP2, KMT2A, OGT, MYSM1, ANKRD36, BAZ2B, TNRC6B, SPDYE8, MLLT10, ZNF169, GCNT7, MGA, GPR52, TSSK4, ANKRD61, POU2F1, ZNF518A, EBLN2, NHLRC2, BIRC6, SPDYE1, OCLM,
ARID1B, ZNF460, LCOR, SPDYE5, TET2, AGO3, ZNF66, ARL17A, MPHOSPH9, SPDYE2B, POU5F2, NUDT13, TYW5, ARID2, SPDYE16, PHIP, SPDYE21, BDP1, ATAD5, ZNF8, RBM26, NUTM2B, TAS2R46, BTBD18, HERC4,
NKTR, SPDYE9, ZNF141, TAS2R19, SUMO4, TAS2R50, SHPRH, TAS2R13, ANKRD36B, NPIPB5, RC3H1, TMPPE, BTAF1, DCLRE1C, SPATA31G1, SPDYE6, SPDYE3, ZNF852, USF3, ABHD18, ZNF808, ATAD2B, SPDYE2, ARL17B, SLC60A2,
VPS13C, ATXN3, HELZ, NUTM2G, SMG1, ANKAR, TAS2R30, WDPCP, LRRC37A, ZNF81, VTI1A, TIMM23B, INO80D, C6orf163, UBN2, CCDC200, ZMYM6, KMT2D, FAM186B, N4BP2L2, TAS2R3, HMBOX1, ZNF207, C11orf65, ZNF782
